DIASTOLIC BP X ALCOHOL CONSUMPTION (LIGHT VS HEAVY) INTERACTION (2DF TEST)
Homo sapiens, Enrichr library GWAS Catalog 2025

Set type: genes mapped to variants associated with a trait
Resource: https://www.ebi.ac.uk/gwas

Genes (31):
- NPR3 (natriuretic peptide receptor 3)
- ARHGAP42 (Rho GTPase activating protein 42)
- CABCOCO1 (ciliary associated calcium binding coiled-coil 1)
- SIPA1 (signal-induced proliferation-associated 1)
- KIAA2013 (KIAA2013)
- ZNF652 (zinc finger protein 652)
- ATP2B1 (ATPase plasma membrane Ca2+ transporting 1)
- GUCY1A1 (guanylate cyclase 1 soluble subunit alpha 1)
- ATXN2 (ataxin 2)
- CSK (C-terminal Src kinase)
- COX5A (cytochrome c oxidase subunit 5A)
- KCNK3 (potassium two pore domain channel subfamily K member 3)
- HECTD4 (HECT domain E3 ubiquitin protein ligase 4)
- CLCN6 (Cl-/H+ antiporter 6)
- ULK4 (unc-51 like kinase 4)
- ADRB1 (adrenoceptor beta 1)
- MECOM (MDS1 and EVI1 complex locus)
- FGF5 (fibroblast growth factor 5)
- ZNF831 (zinc finger protein 831)
- CASZ1 (castor zinc finger 1)
- EVX1 (even-skipped homeobox 1)
- FES (FES proto-oncogene, tyrosine kinase)
- MTHFR (methylenetetrahydrofolate reductase)
- FURIN (furin, paired basic amino acid cleaving enzyme)
- PCNX3 (pecanex 3)
- H4C3 (H4 clustered histone 3)
- TBX3 (T-box transcription factor 3)
- PLEKHG1 (pleckstrin homology and RhoGEF domain containing G1)
- BRAP (BRCA1 associated protein)
- ALDH2 (aldehyde dehydrogenase 2 family member)
- GRB14 (growth factor receptor bound protein 14)
